acid sphingomyelin phosphodiesterase activity
Bos taurus, Gene Ontology annotations

Catalysis of the reaction: H2O + sphingomyelin = ceramide + choline phosphate + H+ in an acidic environment.

Identifier: GO:0061750
Synonyms: acid sphingomyelinase
Parent terms: is a sphingomyelin phosphodiesterase activity
Aspect: molecular function
Evidence codes: IBA biological aspect of ancestor; IEA electronic annotation; ISS sequence or structural similarity

Genes annotated directly (1):
- SMPD1 (sphingomyelin phosphodiesterase 1): enables, ISS; IBA; IEA
